Organism: Drosophila melanogaster
Source: Gene Ontology annotations
Aspect: biological process
Evidence codes: IBA biological aspect of ancestor

Genes annotated directly (3):
- CG12091 (uncharacterized protein): involved in, IBA
- CG15035 (uncharacterized protein): involved in, IBA
- fig (fos intronic gene): involved in, IBA

GO term: regulation of ubiquinone biosynthetic process
Any process that modulates the frequency, rate or extent of ubiquinone biosynthesis. Ubiquinone biosynthesis consists of the chemical reactions and pathways resulting in the formation of ubiquinone, a lipid-soluble electron-transporting coenzyme.
Identifier: GO:0010795
Parent terms: is a regulation of ketone biosynthetic process
Regulates: regulates ubiquinone biosynthetic process
Child terms with annotated genes: positive regulation of ubiquinone biosynthetic process (3)
